# negative regulation of pharyngeal pumping (GO:1903745)

Organism: Caenorhabditis elegans
Source: WormEnrichr library GO Biological Process AutoRIF
Set type: genes linked to the term through PubMed papers that mention both

Genes (16):
- age-1 (Phosphatidylinositol 3-kinase age-1)
- atf-7 (Transcription factor atf-7)
- bec-1 (Beclin homolog)
- bra-2 (MYND-type domain-containing protein)
- clec-60 (VWFA domain-containing protein)
- clec-87 (C-type lectin domain-containing protein 87)
- clk-2 (Telomere length regulation protein clk-2)
- cpr-2 (Peptidase C1A papain C-terminal domain-containing protein)
- daf-16 (Forkhead box protein O)
- daf-2 (Insulin-like receptor subunit beta;Protein kinase domain-containing protein;receptor protein-tyrosine kinase)
- ilys-3 (Invertebrate-type lysozyme 3)
- irg-4 (CUB-like domain-containing protein)
- itr-1 (Inositol 1,4,5-trisphosphate receptor itr-1)
- lys-7 (Lysozyme-like protein 7)
- scl-2 (SCP domain-containing protein)
- skn-1 (BZIP domain-containing protein;Protein skinhead-1)
